positive regulation of G2/MI transition of meiotic cell cycle
Bos taurus, Gene Ontology annotations

Any signaling pathway that activates or increases the activity of a cell cycle cyclin-dependent protein kinase to modulate the switch from G2 phase to MI phase of the meiotic cell cycle.

Identifier: GO:0110032
Parent terms: is a regulation of G2/MI transition of meiotic cell cycle; is a positive regulation of meiotic cell cycle phase transition; is a positive regulation of cell cycle G2/M phase transition
Regulates: positively regulates G2/MI transition of meiotic cell cycle
Aspect: biological process
Evidence codes: IBA biological aspect of ancestor

Genes annotated directly (2):
- CDC25A (cell division cycle 25A): involved in, IBA
- CDC25C (cell division cycle 25C): involved in, IBA
